# positive regulation of cell communication

Organism: Gallus gallus
Source: Gene Ontology annotations
Aspect: biological process
Further genes annotated only to more specific terms: 849
Evidence codes: IEA electronic annotation

Any process that increases the frequency, rate or extent of cell communication. Cell communication is the process that mediates interactions between a cell and its surroundings. Encompasses interactions such as signaling or attachment between one cell and another cell, between a cell and an extracellular matrix, or between a cell and any other aspect of its environment.

Genes annotated directly: involved in, IEA (4):
CARTPT, ERBB4, ERBB2, HTR6

Identifier: GO:0010647
Parent terms: is a regulation of cell communication; is a positive regulation of cellular process
Regulates: positively regulates cell communication
Child terms with annotated genes: positive regulation of signal transduction (788); positive regulation of hormone secretion (56); positive regulation of synaptic transmission (32); positive regulation of transmission of nerve impulse (3); positive regulation of Wnt protein secretion (4)
